neurodevelopmental disorder with speech delay and behavioral abnormalities
Danio rerio, Alliance of Genome Resources disease annotations

An autosomal dominant intellectual developmental disorder characterized by delayed motor, speech, and/or cognitive development beginning in infancy or early childhood and behavioral abnormalities that has material basis in heterozygous mutation in the UBR5 gene on chromosome 8q22.

Identifier: DOID:0070710
Synonyms: NEDSBH
Parent terms: is a autosomal dominant intellectual developmental disorder
Evidence codes: IEA electronic annotation

Associated genes (1):
- ubr5 (ubiquitin protein ligase E3 component n-recognin 5): implicated via orthology, IEA based on UBR5 (Hsa)
